HP_INCREASED_URINARY_NON_PROTEINOGENIC_AMINO_ACID_LEVEL
Homo sapiens, MSigDB 2026.2.Hs, Human Phenotype Ontology

Increased urinary non-proteinogenic amino acid level. An increased level in the urine of an alpha-amino acid which is not a member of the group of 23 proteinogenic amino acids. []

Exact source: HP:0033098

Members (38):
- SLC6A20 (solute carrier family 6 member 20)
- ALDH6A1 (aldehyde dehydrogenase 6 family member A1)
- AASS (aminoadipate-semialdehyde synthase)
- DMGDH (dimethylglycine dehydrogenase)
- MOCS1 (molybdenum cofactor synthesis 1)
- SLC6A19 (solute carrier family 6 member 19)
- ALDH4A1 (aldehyde dehydrogenase 4 family member A1)
- ALDH5A1 (aldehyde dehydrogenase 5 family member A1)
- TNFRSF11A (TNF receptor superfamily member 11a)
- PAH (phenylalanine hydroxylase)
- MMACHC (metabolism of cobalamin associated C)
- KYNU (kynureninase)
- ASPA (aspartoacylase)
- AGXT2 (alanine--glyoxylate aminotransferase 2)
- SLC25A15 (solute carrier family 25 member 15)
- LETM1 (leucine zipper and EF-hand containing transmembrane protein 1)
- NFU1 (NFU1 iron-sulfur cluster scaffold)
- SLC7A9 (solute carrier family 7 member 9)
- HPD (4-hydroxyphenylpyruvate dioxygenase)
- PHYKPL (5-phosphohydroxy-L-lysine phospho-lyase)
- LMBRD1 (LMBR1 domain containing 1)
- IBA57 (iron-sulfur cluster assembly factor IBA57)
- CTH (cystathionine gamma-lyase)
- GGT1 (gamma-glutamyltransferase 1)
- GCLC (glutamate-cysteine ligase catalytic subunit)
- TNFRSF11B (TNF receptor superfamily member 11b)
- SLC13A3 (solute carrier family 13 member 3)
- PRODH (proline dehydrogenase 1)
- DHTKD1 (dehydrogenase E1 and transketolase domain containing 1)
- PRDX1 (peroxiredoxin 1)
- UPB1 (beta-ureidopropionase 1)
- SLC7A7 (solute carrier family 7 member 7)
- SLC6A18 (solute carrier family 6 member 18)
- SLC36A2 (solute carrier family 36 member 2)
- SLC3A1 (solute carrier family 3 member 1)
- ABAT (4-aminobutyrate aminotransferase)
- PLOD2 (procollagen-lysine,2-oxoglutarate 5-dioxygenase 2)
- PTH1R (parathyroid hormone 1 receptor)
